Gene set: Monoamine GPCRs Mus musculus WP570
Species: Mus musculus
Database: Enrichr library WikiPathways 2016
Set type: genes taking part in a curated pathway
Resource: http://www.wikipathways.org/index.php/Download_Pathways

Genes (32):
- Adra1a (adrenergic receptor, alpha 1a)
- Adra1b (adrenergic receptor, alpha 1b)
- Adra1d (adrenergic receptor, alpha 1d)
- Adra2a (adrenergic receptor, alpha 2a)
- Adra2b (adrenergic receptor, alpha 2b)
- Adra2c (adrenergic receptor, alpha 2c)
- Adrb1 (adrenergic receptor, beta 1)
- Adrb2 (adrenergic receptor, beta 2)
- Adrb3 (adrenergic receptor, beta 3)
- Chrm1 (cholinergic receptor, muscarinic 1, CNS)
- Chrm2 (cholinergic receptor, muscarinic 2, cardiac)
- Chrm3 (cholinergic receptor, muscarinic 3, cardiac)
- Chrm4 (cholinergic receptor, muscarinic 4)
- Chrm5 (cholinergic receptor, muscarinic 5)
- Hrh2 (histamine receptor H2)
- Drd1 (dopamine receptor D1)
- Drd2 (dopamine receptor D2)
- Drd3 (dopamine receptor D3)
- Drd4 (dopamine receptor D4)
- Drd5 (dopamine receptor D5)
- Hrh1 (histamine receptor H1)
- Htr1a (5-hydroxytryptamine (serotonin) receptor 1A)
- Htr1b (5-hydroxytryptamine (serotonin) receptor 1B)
- Htr1d (5-hydroxytryptamine (serotonin) receptor 1D)
- Htr1f (5-hydroxytryptamine (serotonin) receptor 1F)
- Htr2a (5-hydroxytryptamine (serotonin) receptor 2A)
- Htr2b (5-hydroxytryptamine (serotonin) receptor 2B)
- Htr2c (5-hydroxytryptamine (serotonin) receptor 2C)
- Htr4 (5 hydroxytryptamine (serotonin) receptor 4)
- Htr5a (5-hydroxytryptamine (serotonin) receptor 5A)
- Htr6 (5-hydroxytryptamine (serotonin) receptor 6)
- Htr7 (5-hydroxytryptamine (serotonin) receptor 7)
